egr3
Homo sapiens, Harmonizome dataset GeneRIF Biological Term Annotations

early growth response 3. This gene encodes a transcriptional regulator that belongs to the EGR family of C2H2-type zinc-finger proteins. It is an immediate-early growth response gene which is induced by mitogenic stimulation. The protein encoded by this gene participates in the transcriptional regulation of genes in controling biological rhythm. It may also play a role in a wide variety of processes including muscle development, lymphocyte development, endothelial cell growth and migration, and neuronal development. Alternative splicing results in multiple transcript variants encoding distinct isoforms.[provided by RefSeq, Dec 2010] (NCBI Entrez Gene Database, 1960)

Set type: biological term
Association: gene-biological term associations from literature-supported statements describing functions of genes
Measurement: association by literature curation

Genes (8):
FASLG, CD40LG, NAB2, EGR2, SC5D, EGR3, TGFB1, EGR1
